response to lipid
Caenorhabditis elegans, Gene Ontology annotations

Any process that results in a change in state or activity of a cell or an organism (in terms of movement, secretion, enzyme production, gene expression, etc.) as a result of a lipid stimulus.

Identifier: GO:0033993
Parent terms: is a response to chemical
Child terms with annotated genes: response to lipopolysaccharide (1); response to steroid hormone (3); cellular response to lipid (3)
Aspect: biological process
Evidence codes: IBA biological aspect of ancestor

Genes annotated directly (3):
- pck-1 (Phosphoenolpyruvate carboxykinase): involved in, IBA
- pck-2 (Phosphoenolpyruvate carboxykinase): involved in, IBA
- pck-3 (phosphoenolpyruvate carboxykinase (GTP)): involved in, IBA

Further genes annotated to more specific terms (4):
jun-1, nhr-64, pik-1, T26E3.4
